CERCAM
Homo sapiens, miEAA, miRTarBase mature

microRNAs (41):
hsa-miR-106a-5p, hsa-miR-106b-5p, hsa-miR-1277-5p, hsa-miR-130a-3p, hsa-miR-130b-3p, hsa-miR-142-5p, hsa-miR-17-5p, hsa-miR-190a-3p, hsa-miR-19a-3p, hsa-miR-19b-3p, hsa-miR-20a-5p, hsa-miR-20b-5p, hsa-miR-297, hsa-miR-301a-3p, hsa-miR-301b-3p, hsa-miR-335-5p, hsa-miR-340-5p, hsa-miR-3609, hsa-miR-3613-3p, hsa-miR-3666, hsa-miR-3924, hsa-miR-410-3p, hsa-miR-4295, hsa-miR-454-3p, hsa-miR-4643,
hsa-miR-466, hsa-miR-4666a-5p, hsa-miR-4789-3p, hsa-miR-4789-5p, hsa-miR-4796-3p, hsa-miR-5011-5p, hsa-miR-519a-3p, hsa-miR-519b-3p, hsa-miR-519c-3p, hsa-miR-519d-3p, hsa-miR-526b-3p, hsa-miR-548ah-5p, hsa-miR-5580-3p, hsa-miR-5590-3p, hsa-miR-567, hsa-miR-93-5p
